Phenotype: trunk (part 3 of 3)
Species: Danio rerio
Database: ZFIN single-gene phenotypes, by affected structure or process
Description: Organism subdivision which is the part of the body posterior to the head and anterior to the post-vent region.
Identifier: ZFA:0001115
Parent terms: is a anatomical entity; is a organism subdivision
Child terms with annotated genes: somite (642); precaudal vertebra (24); coelom (37); trunk vasculature (587)
Aspect: zebrafish anatomy
Further genes annotated only to more specific terms: 898

Genes whose perturbation gives this phenotype, continued:
- ranbp9 (RAN binding protein 9): (decreased size) WT + MO1-ranbp9 ZDB-PUB-170401-11
- rasgrp4: (edematous) AB + MO2-rasgrp4 ZDB-PUB-121206-7; (edematous) AB + MO1-rasgrp4 ZDB-PUB-121206-7
- rbbp6: (necrotic) rbbp6<hi2993Tg/hi2993Tg> ZDB-PUB-040708-1
- rbm14a: (malformed) WT + MO1-rbm14a ZDB-PUB-191023-9
- rbm8a: (curved ventral) rbm8a<oz36/oz36> ZDB-PUB-200606-31
- rel: (morphology) AB + MO3-rel + MO4-tp53 ZDB-PUB-161007-22; (morphology) AB + MO3-rel ZDB-PUB-161007-22; (curved) AB + MO3-rel + MO4-tp53 ZDB-PUB-161007-22
- rfx4: (curved ventral) WT + MO1-rfx4 ZDB-PUB-171216-6; (curved ventral) rfx4<uw8013/uw8013> ZDB-PUB-171216-6; (curved ventral) WT + MO1-rfx4 + MO4-tp53 ZDB-PUB-171216-6
- rhs: (epidermal cell morphology) rhs<t30505/t30505>; zf106Tg ZDB-PUB-180913-26; (epidermal cell morphology) rhs<t30505/t30505> ZDB-PUB-180913-26
- ric8b: (melanocyte aggregated) ric8b<hi2039aTg/hi2039aTg> ZDB-PUB-040708-1; (decreased pigmentation) ric8b<hi2039aTg/hi2039aTg> ZDB-PUB-040708-1
- ripply1: (posterior region mislocalised) WT + MO1-ripply1 + MO4-tp53 ZDB-PUB-150301-4; (increased distribution) WT + MO1-ripply1 + MO4-tp53 ZDB-PUB-150301-4; (posterior region increased distribution) WT + MO1-ripply1 + MO4-tp53 ZDB-PUB-150301-4
- rltgr: (bent) AB/TU + MO1-rltgr ZDB-PUB-171019-6; (bent) AB/TU + MO2-rltgr ZDB-PUB-171019-6
- rnf113a: (atrophied) rnf113a<hi3013Tg/hi3013Tg> ZDB-PUB-040708-1; (decreased thickness) rnf113a<hi3013Tg/hi3013Tg> ZDB-PUB-040708-1
- rnf2: (apoptotic) rnf2<ibl30/ibl30> ZDB-PUB-130927-13; (apoptotic) rnf2<ibl31/ibl31> ZDB-PUB-130927-13
- rnf213a: (decreased size) rnf213a<zf1060/zf1060> ZDB-PUB-160430-9
- rnf31: (curved) AB + MO1-rnf31 ZDB-PUB-211224-1; (curved) AB + MO2-rnf31 ZDB-PUB-211224-1
- robo1: (increased amount) WT + CRISPR1-robo1 + CRISPR2-robo1 + CRISPR3-robo1 + CRISPR4-robo1 ZDB-PUB-220519-10
- rpgrip1l: (increased width) WT + MO1-rpgrip1l ZDB-PUB-100105-2
- rpl11: (bent) AB + MO1-rpl11 ZDB-PUB-061229-22
- rpl12: (decreased thickness) rpl12<hi3076Tg/hi3076Tg> ZDB-PUB-040708-1; (atrophied) rpl12<hi3076Tg/hi3076Tg> ZDB-PUB-040708-1
- rpl13: (curved dorsal) rpl13<hi1016Tg/hi1016Tg> ZDB-PUB-040708-1
- rpl14: (decreased thickness) rpl14<hi823Tg/hi823Tg> ZDB-PUB-040708-1
- rpl19: (atrophied) rpl19<hi1987Tg/hi1987Tg> ZDB-PUB-040708-1; (decreased thickness) rpl19<hi1987Tg/hi1987Tg> ZDB-PUB-040708-1
- rpl35: (decreased thickness) rpl35<hi258Tg/hi258Tg> ZDB-PUB-040708-1
- rpl35a: (undulate) AB + MO1-rpl35a ZDB-PUB-061229-22
- rpl36: (decreased thickness) rpl36<hi1807Tg/hi1807Tg> ZDB-PUB-040708-1
- rpl36a: (decreased thickness) rpl36a<hi10Tg/hi10Tg> ZDB-PUB-040708-1
- rpl38: (decreased length) AB + MO1-rpl38 ZDB-PUB-061229-22
- rpl6: (decreased thickness) rpl6<hi3655bTg/hi3655bTg> ZDB-PUB-040708-1; (bent) AB + MO1-rpl6 ZDB-PUB-061229-22
- rpl7 (ribosomal protein L7): (decreased thickness) rpl7<hi1061Tg/hi1061Tg> ZDB-PUB-040708-1; (curved dorsal) rpl7<hi1061Tg/hi1061Tg> ZDB-PUB-040708-1
- rpl7l1: (curved dorsal) rpl7l1<hi1793Tg/hi1793Tg> ZDB-PUB-040708-1; (decreased thickness) rpl7l1<hi1793Tg/hi1793Tg> ZDB-PUB-040708-1; (necrotic) rpl7l1<hi1793Tg/hi1793Tg> ZDB-PUB-040708-1
- rplp1: (decreased thickness) rplp1<hi1444Tg/hi1444Tg> ZDB-PUB-040708-1
- rps11: (decreased thickness) rps11<hi2799Tg/hi2799Tg> ZDB-PUB-040708-1; (necrotic) rps11<hi2799Tg/hi2799Tg> ZDB-PUB-040708-1
- rps15 (ribosomal protein S15): (decreased thickness) rps15<hi2430Tg/hi2430Tg> ZDB-PUB-040708-1
- rps15a: (bent) rps15a<hi2649Tg/hi2649Tg> ZDB-PUB-040708-1; (curved ventral) rps15a<hi2649Tg/hi2649Tg> ZDB-PUB-040708-1; (curved) rps15a<hi2649Tg/hi2649Tg> ZDB-PUB-040708-1; 2 more
- rps19: (curved) AB + MO2-rps19 ZDB-PUB-180328-1
- rps29: (necrotic) rps29<hi2903Tg/hi2903Tg> ZDB-PUB-040708-1; (decreased thickness) rps29<hi2903Tg/hi2903Tg> ZDB-PUB-040708-1
- rps3a (ribosomal protein S3A): (necrotic) rps3a<hi1290Tg/hi1290Tg> ZDB-PUB-040708-1; (decreased thickness) rps3a<hi1290Tg/hi1290Tg> ZDB-PUB-040708-1; (undulate) AB + MO1-rps3a ZDB-PUB-061229-22; 1 more
- rps4x: (undulate) AB + MO1-rps4x ZDB-PUB-061229-22
- rps5: (decreased thickness) rps5<hi577bTg/hi577bTg> ZDB-PUB-040708-1
- rps7: (decreased thickness) rps7<hi1034bTg/hi1034bTg> ZDB-PUB-040708-1; (decreased length) WT + MO1-rps7 ZDB-PUB-110520-25
- rps8a (ribosomal protein S8a): (decreased thickness) rps8a<hi1974Tg/hi1974Tg> ZDB-PUB-040708-1
- rps9: (nucleate erythrocyte absent) rps9<la491/la491>; cz3325Tg (AB) ZDB-PUB-191022-3; (shortened) rps9<la490/la490> (AB) ZDB-PUB-191022-3; (nucleate erythrocyte absent) rps9<la490/la490>; cz3325Tg (AB) ZDB-PUB-191022-3; 3 more
- rpsa (ribosomal protein SA): (necrotic) rpsa<hi1479Tg/hi1479Tg> ZDB-PUB-040708-1
- rraga: (microglial cell decreased amount) rraga<st77/st77>; gl22Tg/gl22Tg ZDB-PUB-220901-6
- rrm1: (sigmoid) rrm1<hi318Tg/hi318Tg> ZDB-PUB-040708-1
- rrm2: (necrotic) rrm2<hi688Tg/hi688Tg> ZDB-PUB-040708-1
- rrp1: (decreased thickness) rrp1<hi2689Tg/hi2689Tg> ZDB-PUB-040708-1; (atrophied) rrp1<hi2689Tg/hi2689Tg> ZDB-PUB-040708-1
- rrp7a: (decreased length) AB/TL + MO1-rrp7a ZDB-PUB-201120-149
- rspo1: (mesoderm decreased amount) WT + MO3-rspo1 ZDB-PUB-170115-5; (endothelial cell decreased amount) rspo1<y135/y135>; y1Tg/y1Tg ZDB-PUB-111027-31; (lymph vasculature absent) rspo1<y135/y135>; y1Tg/y1Tg ZDB-PUB-111027-31
- rtf1: (somite border disorganized) rtf1<kt641/kt641> ZDB-PUB-070907-8
- runx2b: (decreased length) WT + MO3-runx2b ZDB-PUB-080227-3
- ruvbl1: (curved ventral) ruvbl1<hi1055bTg/hi1055bTg> ZDB-PUB-040708-1; (curved ventral) ruvbl1<hi1055bTg/hi1055bTg> (AB/TU) ZDB-PUB-171109-10
- ruvbl2: (curved ventral) ruvbl2<hi2394Tg/hi2394Tg> ZDB-PUB-130726-12; (curved ventral) ruvbl2<hi2394Tg/hi2394Tg> (AB/TU) ZDB-PUB-171109-10; (curved ventral) ruvbl2<hi2394Tg/hi2394Tg> ZDB-PUB-040708-1; 1 more
- ruz: (curved) ruz<tk258/tk258> (TL) ZDB-PUB-070813-8
- ryk: (somite increased width) WT + MO1-ryk ZDB-PUB-100730-13; (decreased length) WT + MO1-ryk ZDB-PUB-100730-13
- sad: (degenerate) sad<m486/m486> (AB) ZDB-PUB-970210-18; (degenerate) sad<m367/m367> (AB) ZDB-PUB-970210-18
- sars1: (intersegmental vessel increased branchiness) y1Tg + MO3-sars1 ZDB-PUB-170809-8
- sart1 (spliceosome associated factor 1, recruiter of U4/U6.U5 tri-snRNP): (arched) sart1<zf633/zf633>; sj2Tg ZDB-PUB-141127-2
- scarb2a: (decreased pigmentation) scarb2a<hi1463Tg/hi1463Tg> ZDB-PUB-040708-1; (curved dorsal) scarb2a<hi1463Tg/hi1463Tg> ZDB-PUB-040708-1; (curved) scarb2a<hi1463Tg/hi1463Tg> ZDB-PUB-160109-8
- scd: (increased circumference) scd<zf3016/zf3016> (AB) ZDB-PUB-220308-14
- scn1lab: (bent) scn1lab<uio202/uio202> (AB) ZDB-PUB-200226-7; (curved) scn1lab<s552/s552> ZDB-PUB-160130-8
- scube2: (fast muscle cell decreased amount) WT + MO2-scube2 ZDB-PUB-131119-11; (muscle pioneer decreased amount) WT + MO2-scube2 ZDB-PUB-131119-11
- sdccag8: (anatomical axis increased curvature) WT + MO2-sdccag8 ZDB-PUB-100929-19; (anatomical axis increased curvature) WT + MO1-sdccag8 ZDB-PUB-100929-19
- sec61a1a: (curved dorsal) sec61a1a<hi1058Tg/hi1058Tg> ZDB-PUB-040708-1
- sema3aa: (lymph vasculature misaligned with trunk intersegmental vessel) sema3aa<sa10241/sa10241>; nz101Tg/nz101Tg; y1Tg/y1Tg ZDB-PUB-221008-3; (lymphatic system spatial pattern) sema3aa<sa10241/sa10241>; nz101Tg/nz101Tg; y1Tg/y1Tg ZDB-PUB-221008-3
- sema3c: (lymphatic system spatial pattern) sema3c<sa15161/sa15161>; nz101Tg/nz101Tg; y1Tg/y1Tg ZDB-PUB-221008-3; (lymph vasculature misaligned with trunk intersegmental vessel) sema3c<sa15161/sa15161>; nz101Tg/nz101Tg; y1Tg/y1Tg ZDB-PUB-221008-3
- sema4d: (curved) WT + MO1-sema4d ZDB-PUB-130322-37
- setb: (decreased distribution) WT + MO3-setb ZDB-PUB-161025-42; (cell population proliferation decreased occurrence) WT + MO2-setb ZDB-PUB-161025-42; (apoptotic process increased occurrence) WT + MO2-setb ZDB-PUB-161025-42; 10 more
- sf3b1 (splicing factor 3b, subunit 1): (atrophied) sf3b1<hi3394aTg/hi3394aTg> ZDB-PUB-040708-1; (decreased thickness) sf3b1<hi3394aTg/hi3394aTg> ZDB-PUB-040708-1
- sf3b4: (necrotic) sf3b4<hi1159Tg/hi1159Tg> ZDB-PUB-040708-1; (decreased length) sf3b4<hi1159Tg/hi1159Tg> ZDB-PUB-040708-1
- sf3b5: (atrophied) sf3b5<hi2271Tg/hi2271Tg> ZDB-PUB-040708-1; (curved) sf3b5<hi2271Tg/hi2271Tg> ZDB-PUB-040708-1; (decreased thickness) sf3b5<hi2271Tg/hi2271Tg> ZDB-PUB-040708-1; 1 more
- sfpq: (has fewer parts of type motor neuron axon) sfpq<hi1779Tg/hi1779Tg> (AB/TU) ZDB-PUB-100910-14; (has fewer parts of type nerve glial cell (sensu Vertebrata)) sfpq<hi1779Tg/hi1779Tg> (AB/TU) ZDB-PUB-100910-14; (decreased length) sfpq<hi1779Tg/hi1779Tg> ZDB-PUB-040708-1; 1 more
- sh3pxd2aa: (melanocyte decreased amount) WT + MO1-sh3pxd2aa + MO2-sh3pxd2aa ZDB-PUB-110803-32
- sh3pxd2b (SH3 and PX domains 2B): (constricted) sh3pxd2b<zf3422/zf3422> (AB) ZDB-PUB-201126-3; (dorsal region discolored) sh3pxd2b<zf3422/zf3422> (AB) ZDB-PUB-201126-3
- shank3a: (decreased size) WT + MO1-shank3a ZDB-PUB-100420-23
- shank3b: (decreased size) WT + MO2-shank3b ZDB-PUB-100420-23
- si:ch211-185a18.2: (curved ventral) si:ch211-185a18.2<i264/+>; si:ch211-185a18.2<i265>; si:ch211-185a18.2<i262/+> ZDB-PUB-111114-3
- si:dkey-243i1.1 (si:dkey-243i1.1): (curved) si:dkey-243i1.1<sa22657/sa22657> ZDB-PUB-171117-4
- sirt1 (sirtuin 1): (glial cell projection mislocalised) WT + MO2-sirt1 ZDB-PUB-140819-1
- slbp: (curved ventral) slbp<rw440/rw440> ZDB-PUB-140812-8
- slc10a7: (curved) WT + MO1-slc10a7 ZDB-PUB-180609-12
- slc12a10.2: (curved) slc12a10.2<ihb342/ihb342> ZDB-PUB-181206-10
- slc16a2: (curved lateral) AB + MO5-slc16a2 ZDB-PUB-140601-8; (morphology) biu2Tg + MO1-slc16a2 ZDB-PUB-121205-22; (morphology) biu2Tg + MO2-slc16a2 ZDB-PUB-121205-22; 2 more
- slc25a42: (curved dorsal) AB + MO1-Hsa.SLC25A42 ZDB-PUB-151107-3; (curved dorsal) AB + MO2-Hsa.SLC25A42 ZDB-PUB-151107-3
- slc25a46: (decreased length) rk22Tg + CRISPR1-slc25a46 + CRISPR2-slc25a46 + CRISPR3-slc25a46 + CRISPR4-slc25a46 + CRISPR5-slc25a46 ZDB-PUB-200403-173; (curved) WT + MO1-slc25a46 ZDB-PUB-150715-10
- slc2a1a: (bent) zf565Tg + MO3-slc2a1a ZDB-PUB-141112-7
- slc2a1b: (bent) zf565Tg + MO2-slc2a1b ZDB-PUB-141112-7
- slc40a1 (solute carrier family 40 member 1): (decreased pigmentation) sd2Tg; y1Tg + MO1-slc40a1 ZDB-PUB-050818-2
- slc41a1: (curved ventral) WT + MO1-slc41a1 ZDB-PUB-130610-43
- slc7a14a: (malformed) WT + MO1-slc7a14a ZDB-PUB-140513-270
- smad2: (mesoderm absent) smad2<vu99/vu99> (AB/TL) ZDB-PUB-150415-7
- smad4a: (curved) WT + MO6-smad4a ZDB-PUB-160802-5; (apoptotic process increased occurrence) WT + MO6-smad4a ZDB-PUB-160802-5
- smad5: (condensed) smad5<dtc24/dtc24> ZDB-PUB-040216-28; (condensed) WT + MO1-smad5 ZDB-PUB-040216-28
- smad9: (decreased width) zf531Tg + MO1-smad9 ZDB-PUB-180531-12
- smarcal1: (decreased length) AB + MO1-smarcal1 ZDB-PUB-100105-21; (decreased length) AB + MO2-smarcal1 ZDB-PUB-100105-21
- smarcd1: (curved ventral) WT + MO3-smarcd1 ZDB-PUB-151109-1
- smc1al: (curved dorsal) smc1al<hi1113aTg/hi1113aTg> ZDB-PUB-040708-1; (curved dorsal) smc1al<hi1113aTg/hi1113aTg> ZDB-PUB-080826-21; (necrotic) smc1al<hi1113aTg/hi1113aTg> ZDB-PUB-040708-1
- smn1: (skeletal muscle decreased amount) smn1<ns13/+> ZDB-PUB-210728-17; (neuromuscular junction decreased distribution) smn1<ns13/ns13> ZDB-PUB-210728-17; (skeletal muscle decreased amount) smn1<ns13/ns13> ZDB-PUB-210728-17; 3 more
- smo: (curved) smo<s294/+> ZDB-PUB-110613-39; (posterior region lacks all parts of type primary motor neuron) smo<b641/b641> (AB) ZDB-PUB-010927-3; (decreased thickness) smo<hi229Tg/hi229Tg> ZDB-PUB-040708-1; 2 more
- smpx: (curved ventral) AB + MO1-smpx ZDB-PUB-210703-18; (curved ventral) AB + MO2-smpx ZDB-PUB-210703-18
- smyd3 (SET and MYND domain containing 3): (curved dorsal) WT + MO1-smyd3 ZDB-PUB-110907-24; (curved dorsal) WT + MO2-smyd3 ZDB-PUB-110907-24
- smyhc1: (kinked) smyhc1<stl584/stl584> ZDB-PUB-201006-8; (kinked) smyhc1<stl584/+>; smyhc1<stl582/+> ZDB-PUB-201006-8; (kinked) smyhc1<stl584/+> ZDB-PUB-201006-8; 10 more
- snai1b: (decreased length) WT + MO1-snai1b ZDB-PUB-071108-6
- snai2: (increased amount) snai2<sd57/sd57> ZDB-PUB-180913-28; (decreased amount) snai2<sd57/sd57> ZDB-PUB-180913-28
- snap29: (decreased pigmentation) snap29<sa13359/sa13359> ZDB-PUB-190206-10; (decreased pigmentation) snap29<io010/io010> ZDB-PUB-190206-10; (decreased pigmentation) AB + MO1-snap29 ZDB-PUB-190206-10
- snord44: (curved ventral) WT + MO2-snord44 ZDB-PUB-110920-7; (curved ventral) WT + MO1-snord44 ZDB-PUB-110920-7
- snrnp200: (shortened) WT + MO1-snrnp200 ZDB-PUB-150703-2
- snrnp70: (necrotic) snrnp70<hi3018aTg/hi3018aTg> ZDB-PUB-040708-1
- snrpc (small nuclear ribonucleoprotein polypeptide C): (decreased thickness) snrpc<hi1371Tg/hi1371Tg> ZDB-PUB-040708-1; (curved dorsal) snrpc<hi1371Tg/hi1371Tg> ZDB-PUB-110511-10; (necrotic) snrpc<hi1371Tg/hi1371Tg> ZDB-PUB-040708-1; 2 more
- snrpd1: (necrotic) snrpd1<hi601Tg/hi601Tg> ZDB-PUB-040708-1
- socs4: (anterior region decreased amount) WT + MO1-socs4 ZDB-PUB-220226-8
- sod1: (neuromuscular junction morphology) sod1<zf503/zf503> ZDB-PUB-131108-19
- sonb: (increased curvature) WT + MO1-sonb ZDB-PUB-160823-8
- sox10: (ventral region absent) sox10<baz1/baz1> ZDB-PUB-190615-12; (dorsal region mislocalised) sox10<t3/t3> ZDB-PUB-210114-18; (medial region absent) sox10<t3/t3> ZDB-PUB-181005-7; 4 more
- sox7: (blood circulation decreased occurrence) sox7<hu5626/hu5626> ZDB-PUB-150403-2; (blood circulation decreased occurrence) sox7<hu5626/hu5626>; y1Tg ZDB-PUB-150403-2; (blood circulation arrested) sox7<hu5626/hu5626>; y1Tg ZDB-PUB-150403-2; 2 more
- sox9b: (dorsal region mislocalised) sox9b<fh313/fh313> ZDB-PUB-210114-18
- sparc: (apoptotic process increased occurrence) AB + MO3-sparc ZDB-PUB-121206-1
- spint1a: (decreased size) spint1a<hi2217Tg/hi2217Tg> ZDB-PUB-040708-1
- spns1: (decreased thickness) spns1<hi891Tg/hi891Tg> ZDB-PUB-040708-1; (regulation of lysosomal lumen pH decreased process quality) spns1<hi891Tg/hi891Tg> ZDB-PUB-211130-12
- sptlc1: (curved) sptlc1<ug105a/ug105a> ZDB-PUB-200706-2
- srgap2: (edematous) AB + MO1-srgap2 + MO4-tp53 ZDB-PUB-171216-3
- srp19: (neutrophil decreased amount) i114Tg + MO1-srp19 (TU) ZDB-PUB-221018-35
- srrt: (necrotic) srrt<hi591Tg/hi591Tg> ZDB-PUB-040708-1
- sspo: (curved) sspo<icm13/icm13> ZDB-PUB-200516-4; (curved ventral) sspo<icm13/icm13> ZDB-PUB-200516-4; (curved ventral) sspo<b1446/b1446> (AB) ZDB-PUB-221202-6; 2 more
- stab2: (decreased amount) stab2<ibl2/ibl2> ZDB-PUB-180111-10
- stac3: (decreased size) stac3<biu103/biu103> (AB) ZDB-PUB-241127-26
- stil: (curved ventral) stil<hi1262Tg/hi1262Tg> ZDB-PUB-040708-1; (sigmoid) stil<hi1262Tg/hi1262Tg> ZDB-PUB-040708-1; (curved dorsal) stil<hi1262Tg/hi1262Tg> ZDB-PUB-040708-1
- sting1: (shortened) WT + MO3-sting1 ZDB-PUB-150515-5
- stk36: (decreased length) TU + MO1-stk36 + MO4-tp53 ZDB-PUB-101222-4
- stxbp3: (decreased length) stxbp3<hi2285Tg/hi2285Tg> ZDB-PUB-040708-1
- supt6h: (curved ventral) supt6h<hi1621Tg/hi1621Tg> ZDB-PUB-040708-1
- surf6: (necrotic) surf6<hi1769Tg/hi1769Tg> ZDB-PUB-040708-1
- syf2: (bent) WT + MO1-syf2 ZDB-PUB-120327-13
- taf2: (necrotic) taf2<hi2491Tg/hi2491Tg> ZDB-PUB-040708-1
- taf3: (curvature) sd2Tg + MO1-taf3 ZDB-PUB-090929-8
- tars1: (increased amount) tars1<y58/y58> ZDB-PUB-160130-9; (decreased thickness) tars1<cq16/cq16>; s843Tg (AB) ZDB-PUB-160320-9
- tbc1d23: (decreased amount) WT + MO1-tbc1d23 ZDB-PUB-191022-12
- tbpl2 (TATA box binding protein like 2): (curvature) WT + MO1-tbpl2 ZDB-PUB-090929-8
- tbx16: (anterior region decreased thickness) tbx16<hi2109Tg/hi2109Tg> ZDB-PUB-040708-1; (anterior region kinked) tbx16<hi2109Tg/hi2109Tg> ZDB-PUB-040708-1; (posterior region increased width) tbx16<hi2109Tg/hi2109Tg> ZDB-PUB-040708-1; 11 more
- tbx20: (decreased amount) AB + MO5-tbx20 ZDB-PUB-180317-5
- tbx5a: (bent) WT + MO1-tbx5a ZDB-PUB-120718-9; (decreased length) WT + MO1-tbx5a ZDB-PUB-111025-7; (curled) WT + MO1-tbx5a ZDB-PUB-111025-7
- tbx5b: (somite decreased amount) AB + MO1-tbx5b ZDB-PUB-181212-15
- tbx6: (central region has fewer parts of type dermomyotome) tbx6<ti1/ti1> ZDB-PUB-150301-4; (central region structure) tbx6<sud102/sud102> ZDB-PUB-190826-12; (central region has fewer parts of type dermomyotome) tbx6<te314a/te314a> ZDB-PUB-150301-4
- tbxta: (morphology) AB + MO1-tbxta ZDB-PUB-070907-29; (morphology) tbxta<b160/b160> (AB) ZDB-PUB-070907-29; (wholly dorsalized) tbxta<tc41/tc41> ZDB-PUB-000309-37
- tcf15: (posterior lateral line nerve decreased length) tcf15<stl159/stl159>; zf148Tg ZDB-PUB-220714-5; (melanocyte mislocalised) tcf15<stl159/stl159>; sl3Tg ZDB-PUB-220714-5; (posterior lateral line nerve mislocalised) tcf15<stl159/stl159> ZDB-PUB-220714-5
- tcp1: (necrotic) tcp1<hi491Tg/hi491Tg> ZDB-PUB-040708-1
- tdgf1 (teratocarcinoma-derived growth factor 1): (mesoderm aplastic) tdgf1<tz257/tz257> ZDB-PUB-071118-29; (mesoderm absent) tdgf1<tz257/tz257> ZDB-PUB-150415-7; (curved ventral) tdgf1<m134/m134> (AB) ZDB-PUB-970210-6
- tert: (decreased length) tert<sa6541/sa6541> ZDB-PUB-180324-8; (curved) tert<hu3430/hu3430> (AB) ZDB-PUB-160121-1; (apoptotic) WT + MO1-tert ZDB-PUB-081022-9
- tfap2a: (decreased amount) tfap2a<ts213/ts213> ZDB-PUB-170302-2; (melanocyte decreased amount) tfap2a<ts213/ts213> ZDB-PUB-220518-5; (melanocyte low saturation) tfap2a<ts213/ts213> ZDB-PUB-220518-5
- tfec: (medial region decreased amount) tfec<ba6/ba6> ZDB-PUB-181005-7; (dorsal region decreased amount) tfec<ba6/ba6> ZDB-PUB-181005-7; (dorsal region decreased distribution) tfec<ba6/ba6> ZDB-PUB-181005-7; 1 more
- tfr1b: (curved) WT + MO1-tfr1b ZDB-PUB-041130-10
- tgfbr2b: (increased amount) s843Tg + MO1-tgfbr2b ZDB-PUB-160809-6; (endothelial cell increased amount) s843Tg + MO1-tgfbr2b ZDB-PUB-160809-6; (decreased amount) s843Tg + MO1-tgfbr2b ZDB-PUB-160809-6; 1 more
- thrab: (integument decreased amount) thrab<nci104/nci104> ZDB-PUB-200119-3; (integument absent) thrab<nci104/nci104> ZDB-PUB-200119-3; (muscle aplastic/hypoplastic) thrab<nci104/nci104> ZDB-PUB-200119-3
- ticrr: (curved dorsal) ticrr<hi1573Tg/hi1573Tg> ZDB-PUB-040708-1
- tig: (ventro-lateral region increased accumulation melanocyte) tig<ta23/ta23> ZDB-PUB-970210-32
- tm4sf5: (decreased distribution) WT + MO1-tm4sf5 ZDB-PUB-140605-1; (curved) WT + MO1-tm4sf5 ZDB-PUB-140605-1; (curved) WT + MO2-tm4sf5 ZDB-PUB-140605-1
- tmem88a: (decreased length) WT + MO3-tmem88a + MO4-tmem88a ZDB-PUB-130816-37; (curved) y1Tg + MO1-tmem88a ZDB-PUB-170214-3
- tmprss4a: (disorganized) WT + MO1-tmprss4a ZDB-PUB-110613-35
- tnfaip3 (tumor necrosis factor, alpha-induced protein 3): (decreased thickness) AB + MO1-tnfaip3 ZDB-PUB-100105-30; (malformed) tnfaip3<dgi4/dgi4> ZDB-PUB-201120-49; (necrotic) AB + MO1-tnfaip3 ZDB-PUB-100105-30
- tnni2a.4: (muscle refractivity) tnni2a.4<sa58/sa58> ZDB-PUB-110124-2
- tnnt1 (troponin T type 1 (skeletal, slow)): (increased curvature) WT + MO2-tnnt1 ZDB-PUB-200124-6; (increased curvature) WT + MO1-tnnt1 ZDB-PUB-200124-6
- tnnt2a: (hematopoietic multipotent progenitor cell decreased amount) WT + MO1-tnnt2a ZDB-PUB-110823-3; (anterior side increased accumulation nucleate erythrocyte) AB + MO1-tnnt2a ZDB-PUB-061227-29
- tnnt3a: (muscle refractivity) WT + MO1-tnnt3a ZDB-PUB-110124-2
- tnnt3b: (muscle refractivity) WT + MO1-tnnt3b ZDB-PUB-110124-2
- top2a: (decreased thickness) top2a<hi3635Tg/hi3635Tg> ZDB-PUB-040708-1; (curved dorsal) top2a<hi3635Tg/hi3635Tg> ZDB-PUB-040708-1; (atrophied) top2a<hi3635Tg/hi3635Tg> ZDB-PUB-040708-1
- tp53 (tumor protein p53): (sarcoma present) tp53<zdf1/zdf1> ZDB-PUB-130422-3; (slow muscle cell spatial pattern) AB + MO4-tp53 ZDB-PUB-220409-10
- tpcn1 (two pore segment channel 1): (slow muscle cell spatial pattern) AB + MO2-tpcn1 + MO4-tp53 ZDB-PUB-220409-10; (slow muscle cell spatial pattern) tpcn1<dhkz101/dhkz101> ZDB-PUB-220409-10; (fast muscle cell spatial pattern) tpcn1<dhkz101/dhkz101> ZDB-PUB-220409-10; 8 more
- tpcn2: (decreased pigmentation) tpcn2<dhkz1a/dhkz1a> (AB/TU) ZDB-PUB-170410-9
- tph1a: (serotonin decreased amount) tph1a<ot204/ot204> ZDB-PUB-201208-14; (serotonin decreased amount) tph1a<ot203/ot203> ZDB-PUB-201208-14
- tph1b: (serotonin decreased amount) tph1b<f234jy/f234jy> ZDB-PUB-201208-14
- tpp1: (curved) tpp1<sa11/sa11> ZDB-PUB-130423-4; (curved) TL + MO1-tpp1 ZDB-PUB-130423-4; (curved) TL + MO2-tpp1 ZDB-PUB-130423-4
- trdn: (curved) WT + MO2-trdn + MO3-trdn ZDB-PUB-210929-14
- trim35-28: (neutrophil increased amount) trim35-28<hkz12/hkz12> ZDB-PUB-200514-1
- trim71: (decreased length) WT + MO1-trim71 ZDB-PUB-071001-6
- trpm7: (decreased pigmentation) trpm7<agu75/agu75> ZDB-PUB-240707-12; (lacks all parts of type melanocyte) trpm7<mi174/mi174>; rw0145Tg ZDB-PUB-110816-7
- tshba: (melanophore stripe low brightness) tshba<ihb570/ihb570> (AB) ZDB-PUB-210828-23; (increased pigmentation) tshba<ihb570/ihb570> (AB) ZDB-PUB-210828-23; (melanophore stripe color pattern) tshba<ihb570/ihb570> (AB) ZDB-PUB-210828-23
- tspan18a: (artery absent) y1Tg + MO2-tspan18a (TU) ZDB-PUB-200724-5; (vein increased distribution) y1Tg + MO2-tspan18a (TU) ZDB-PUB-200724-5; (increased distribution) y1Tg + MO2-tspan18a (TU) ZDB-PUB-200724-5
- ttc36: (curved) WT + MO1-ttc36 ZDB-PUB-150411-2
- ttc39c: (curved) WT + MO1-ttc39c ZDB-PUB-150411-2
- ttc4: (curved) WT + MO1-ttc4 ZDB-PUB-150411-2
- ttc9c: (curved) WT + MO1-ttc9c ZDB-PUB-150411-2
- tubg1: (decreased thickness) tubg1<hi3785Tg/hi3785Tg> ZDB-PUB-040708-1; (curved dorsal) tubg1<hi3785Tg/hi3785Tg> ZDB-PUB-040708-1
- tubgcp4: (anatomical axis decreased length) WT + MO1-tubgcp4 ZDB-PUB-150331-15
- twist2: (decreased length) twist2<zf3421/zf3421> (AB) ZDB-PUB-201208-19; (morphology) zf13Tg + MO2-twist2 ZDB-PUB-200423-7
- twist3: (morphology) zf13Tg + MO3-twist3 ZDB-PUB-200423-7
- tyr: (decreased pigmentation) AB + CRISPR54-tyr ZDB-PUB-210109-30
- u2af1: (decreased thickness) u2af1<hi199Tg/hi199Tg> ZDB-PUB-040708-1
- ube2h: (neuron decreased amount) mde4Tg; mde7Tg + MO1-ube2h ZDB-PUB-230521-35
- uchl3: (necrotic) AB + MO1-uchl3 ZDB-PUB-100105-30
- unm_tft11: (curved) unm_tft11<tft11/tft11> (AB) ZDB-PUB-110119-23
- unm_tft130: (curved) unm_tft130<tft130/tft130> (AB) ZDB-PUB-110119-23
- unm_tft131: (curved) unm_tft131<tft131/tft131> (AB) ZDB-PUB-110119-23
- unm_tft3: (curved) unm_tft3<tft3/tft3> (AB) ZDB-PUB-110119-23
- unm_tft48: (curved) unm_tft48<tft48/tft48> (AB) ZDB-PUB-110119-23
- unm_tft56: (curved) unm_tft56<tft56/tft56> (AB) ZDB-PUB-110119-23
- unm_tft60: (curved) unm_tft60<tft60/tft60> (AB) ZDB-PUB-110119-23
- unm_tft7: (curved) unm_tft7<tft7/tft7> (AB) ZDB-PUB-110119-23
- unm_tft75: (curved) unm_tft75<tft75/tft75> (AB) ZDB-PUB-110119-23
- unm_tft8: (curved) unm_tft8<tft8/tft8> (AB) ZDB-PUB-110119-23
- unm_tft83: (curved) unm_tft83<tft83/tft83> (AB) ZDB-PUB-110119-23
- unm_tft85: (curved) unm_tft85<tft85/tft85> (AB) ZDB-PUB-110119-23
- unm_th242d: (decreased length) unm_th242d<th242d/th242d> ZDB-PUB-970210-11
- unm_tku3: (posterior region malformed) unm_tku3<tku3> ZDB-PUB-090914-50
- unm_zf634: (arched) unm_zf634<zf634/zf634>; sj2Tg ZDB-PUB-141127-2
- urp1: (curved ventral) hsc5Tg + MO1-urp1 ZDB-PUB-181114-25; (curved ventral) WT + MO1-urp1 ZDB-PUB-181114-25; (curved ventral) WT + MO2-urp1 ZDB-PUB-181114-25; 1 more
- usb1: (decreased length) AB + MO2-usb1 ZDB-PUB-150408-8; (decreased length) AB + MO1-usb1 ZDB-PUB-150408-8; (edematous) AB + MO4-usb1 ZDB-PUB-151103-3; 1 more
- usp1: (bent) AB + MO1-usp1 ZDB-PUB-100105-30; (decreased thickness) AB + MO1-usp1 ZDB-PUB-100105-30
- usp10: (decreased thickness) AB + MO1-usp10 ZDB-PUB-100105-30
- usp11: (bent) AB + MO1-usp11 ZDB-PUB-100105-30
- usp13: (decreased thickness) AB + MO1-usp13 ZDB-PUB-100105-30
- usp15: (edematous) AB + MO1-usp15 ZDB-PUB-100105-30
- usp18: (decreased thickness) WT + MO1-usp18 ZDB-PUB-100105-30; (immature) WT + MO1-usp18 ZDB-PUB-100105-30
- usp24 (ubiquitin specific peptidase 24): (decreased thickness) WT + MO1-usp24 ZDB-PUB-100105-30
- usp25: (decreased thickness) WT + MO1-usp25 ZDB-PUB-100105-30; (immature) WT + MO1-usp25 ZDB-PUB-100105-30
- usp28: (decreased thickness) AB + MO1-usp28 ZDB-PUB-100105-30
- usp2b: (decreased thickness) AB + MO1-usp2b ZDB-PUB-100105-30; (bent) AB + MO1-usp2b ZDB-PUB-100105-30
- usp3: (decreased thickness) AB + MO2-usp3 ZDB-PUB-100105-30; (bent) AB + MO2-usp3 ZDB-PUB-100105-30
- usp36: (decreased thickness) AB + MO1-usp36 ZDB-PUB-100105-30; (immature) AB + MO1-usp36 ZDB-PUB-100105-30
- usp42: (bent) AB + MO1-usp42 ZDB-PUB-100105-30
- usp44: (immature) AB + MO1-usp44 ZDB-PUB-100105-30
- usp5: (immature) AB + MO1-usp5 ZDB-PUB-100105-30
- usp8: (necrotic) AB + MO1-usp8 ZDB-PUB-100105-30
- uspl1: (curved dorsal) uspl1<hi3662Tg/hi3662Tg> ZDB-PUB-040708-1
- utp11: (decreased length) utp11<hi2937Tg/hi2937Tg> ZDB-PUB-040708-1; (decreased size) utp11<hi2937Tg/hi2937Tg> ZDB-PUB-040708-1; (decreased thickness) utp11<hi2937Tg/hi2937Tg> ZDB-PUB-040708-1; 1 more
- utp15: (decreased thickness) utp15<hi1370Tg/hi1370Tg> ZDB-PUB-040708-1; (decreased length) utp15<hi1370Tg/hi1370Tg> ZDB-PUB-040708-1
- uts2r3: (curved ventral) WT + MO1-uts2r3 ZDB-PUB-181114-25; (curved ventral) uts2r3<ouc2014/ouc2014> ZDB-PUB-181114-25; (curved ventral) WT + MO2-uts2r3 ZDB-PUB-181114-25; 1 more
- uxt: (increased amount) jh11Tg; y1Tg + MO2-uxt ZDB-PUB-150127-13; (shortened) AB + MO2-uxt ZDB-PUB-150127-13
- vangl2 (VANGL planar cell polarity protein 2): (curved) AB + MO3-vangl2 ZDB-PUB-121210-8; (decreased length) vangl2<rw75> ZDB-PUB-050419-6; (increased curvature) vangl2<m209/m209> ZDB-PUB-020716-20; 1 more
- vash1: (vascular lymphangioblast decreased amount) y1Tg + CRISPR1-vash1 ZDB-PUB-210207-16; (vascular lymphangioblast decreased amount) y1Tg + MO1-vash1 ZDB-PUB-210207-16
- vcp: (curved ventral) WT + MO2-vcp ZDB-PUB-120503-23
- vcpip1: (immature) AB + MO1-vcpip1 ZDB-PUB-100105-30; (decreased thickness) AB + MO1-vcpip1 ZDB-PUB-100105-30
- vdra: (curved) vdr<tft100/tft100> (AB) ZDB-PUB-110119-23
- vegfc: (lymph vasculature aplastic) hu4453Tg + MO1-vegfc + MO2-vegfc ZDB-PUB-090319-10; (lacks all parts of type thoracic duct) y1Tg + MO2-vegfc ZDB-PUB-200307-2; (has fewer parts of type vascular lymphangioblast) y1Tg + MO2-vegfc ZDB-PUB-200307-2; 1 more
- vps18: (decreased pigmentation) vps18<hi2499aTg/hi2499aTg> ZDB-PUB-040708-1; (has fewer parts of type iridophore) vps18<hi2499aTg/hi2499aTg> ZDB-PUB-040708-1; (has fewer parts of type melanocyte) vps18<hi2499aTg/hi2499aTg> ZDB-PUB-040708-1
- vwa8: (deformed) AB + MO1-vwa8 + MO2-vwa8 ZDB-PUB-211022-18
- wars2 (tryptophanyl tRNA synthetase 2, mitochondrial): (curved) WT + MO1-wars2 ZDB-PUB-160709-8
- wdr43: (necrotic) wdr43<hi821aTg/hi821aTg> ZDB-PUB-040708-1
- wdr46: (decreased thickness) wdr46<hi1451Tg/hi1451Tg> ZDB-PUB-040708-1
- wdr55: (decreased thickness) wdr55<hi2786bTg/hi2786bTg> ZDB-PUB-040708-1
- wif1: (decreased length) sqET33-2Et + MO2-wif1 + MO4-tp53 ZDB-PUB-111027-35; (decreased length) sqET33-2Et + MO1-wif1 + MO4-tp53 ZDB-PUB-111027-35; (decreased length) sqET33-2Et + MO2-wif1 ZDB-PUB-111027-35
- wipi1: (decreased length) TU + MO1-wipi1 ZDB-PUB-191219-7
- wnt16: (altered number of intersegmental vessel) WT + MO1-wnt16 + MO2-wnt16 ZDB-PUB-110613-31
- wnt5b: (decreased length) WT + MO4-wnt5b ZDB-PUB-100730-13; (somite increased width) WT + MO4-wnt5b ZDB-PUB-100730-13; (decreased length) wnt5b<hi1780bTg/hi1780bTg> ZDB-PUB-040708-1; 2 more
- wnt8a: (decreased length) TU + MO1-wnt8a + MO2-wnt8a ZDB-PUB-110207-18; (decreased size) WT + MO1-wnt8a + MO2-wnt8a ZDB-PUB-011116-4; (mesoderm decreased size) AB + MO3-wnt8a + MO4-wnt8a + MO5-wnt8a + MO6-wnt8a ZDB-PUB-051012-21; 3 more
- wtip: (curved) AB + MO2-wtip ZDB-PUB-121210-8; (curved) AB + MO3-wtip ZDB-PUB-121210-8
- wwtr1: (decreased length) sqet11Et + MO1-wwtr1 + MO4-tp53 ZDB-PUB-150808-10
- xpo1a: (morphology) AB + MO1-xpo1a ZDB-PUB-161007-22; (morphology) AB + MO1-xpo1a + MO4-tp53 ZDB-PUB-161007-22; (curved) AB + MO1-xpo1a + MO4-tp53 ZDB-PUB-161007-22
- yap1: (decreased size) WT + MO2-yap1 ZDB-PUB-130405-1
- yod1: (edematous) AB + MO1-yod1 ZDB-PUB-100105-30
- yy1a: (intersegmental vessel increased branchiness) y1Tg + MO2-yy1a ZDB-PUB-170809-8
- zbtb7b: (mislocalised) AB/TU + CRISPR1-zbtb7b + CRISPR2-zbtb7b ZDB-PUB-210519-7; (absent) AB/TU + MO1-zbtb7b ZDB-PUB-210519-7; (decreased length) AB/TU + CRISPR1-zbtb7b + CRISPR2-zbtb7b ZDB-PUB-210519-7
- zc4h2 (zinc finger, C4H2 domain containing): (curved) zc4h2<ck035a/ck035a> ZDB-PUB-221018-98; (bent) zc4h2<hi2729bTg/hi2729bTg> ZDB-PUB-040708-1; (curved ventral) zc4h2<hi2729bTg/hi2729bTg> ZDB-PUB-040708-1
- zeb2a: (has fewer parts of type somite) WT + MO4-zeb2a ZDB-PUB-100105-17
- zgc:112052 (zgc:112052): (decreased size) AB + MO1-zgc:112052 ZDB-PUB-210112-5
- zic2a: (has fewer parts of type xanthoblast) WT + MO3-zic2a ZDB-PUB-130610-54
- zic2b: (has fewer parts of type xanthoblast) WT + MO2-zic2b ZDB-PUB-130610-54; (has fewer parts of type melanoblast) WT + MO2-zic2b ZDB-PUB-130610-54
- zic3: (increased curvature) AB + MO1-zic3 ZDB-PUB-120202-3; (anterior-posterior axis shortened) AB + MO1-zic3 ZDB-PUB-120202-3
- zmiz2: (morphology) WT + MO1-zmiz2 ZDB-PUB-150429-15; (morphology) WT + MO1-zmiz2 + MO4-tp53 ZDB-PUB-150429-15; (morphology) WT + CRISPR1-zmiz2 ZDB-PUB-150429-15
- zmynd10: (curved ventral) zmynd10<ouc2012/ouc2012> ZDB-PUB-181114-25; (curved ventral) zmynd10<ouc2011/ouc2011> ZDB-PUB-181114-25; (curved ventral) zmynd10<ouc2011/ouc2011> ZDB-PUB-210210-3
- znf469: (curved) znf469<zju237/zju237> ZDB-PUB-230601-37
